# rno-miR-673-3p

Organism: Rattus norvegicus
Source: miRDB v6.0
Method: targets predicted by MirTarget, scored from 50 to 100; a score above 80 is most likely real

Predicted targets, score 80 to 90 (2):
Aldh1l1, Dhx58

Predicted targets, score 90 to 100 (1):
Pet100
